Organism: Homo sapiens
Source: ChEA3 tissue library, lymphatic
Content: genes co-expressed with the factor in samples of this tissue

Co-expressed genes (300):
TRNP1, PCDHGA12, VGF, IRX5, ITGA5, ZNF560, CDKN2A, FN1, TWIST1, FOXL1, SLC20A1, AOX1, NIBAN2, WNT5A, NPTX2, PHLDA2, RGMB, CTSB, RTN4RL1, COL25A1, NEFH, ECM1, BTG4, LOXL2, IGFN1,
PKD1, DLX1, PLOD2, GCK, TIMP1, SHC1, CPA4, TAF7L, CTD-3162L10.5, PCDHGC5, LGALS3BP, AC234582.2, YAP1P1, CLEC11A, FBN2, SERPINE1, IFI6, BMP1, PFN2, GPC1, UCN2, RP5-1121H13.1, CDKN2B, TUBB3, RP11-359E7.3,
TFAP2A, ELOVL3, IFIT1, TEX15, AC004870.5, FZD2, ITGA3, POPDC3, MT2A, COL5A2, KIAA1755, TENT5D, SLC45A2, DLX2, MTND6P3, SLC6A15, EVA1B, TMEM179, FOXE3, CAPN2, RP11-270L13.1, FOXD1, GBX1, IFNE, CTB-60B18.22,
SRPX2, CCN2, F3, GPR39, ARSI, SATB2, FKBP10, TMEM59L, AC009299.5, COL1A2, ARL9, GPRIN1, HMGA2, CTB-60B18.10, NRCAM, HOXC8, CHPF, GPX8, EVC, FGF5, TUSC3, ANKRD36P1, RP11-501C14.7, MEIS3P2, MEIS3P1,
QPCT, RIGI, EXTL2, UCHL1, RIN1, CGB8, LY6E, SLC9A1, MINPP1, PLIN3, CH17-472G23.1, AC009133.22, IL36R, NXF3, COLGALT1, ZFR2, SYDE1, HRH1, GLB1L, SMIM45, AC009237.17, AC009238.7, ISG15, NRSN2, CYTL1,
CMPK2, RP11-1085N6.1, TLR3, DCBLD2, WLS, SNAP25, IGFBP2, SLC16A8, MESP2, ITGB5, LAMA1, CGB7, FBLL1, CNP, STRA6, HELZ2, QSOX1, OAS2, LAMB1, RP11-478C6.5, KRTAP2-3, GPR62, PTGES, RTN4, OMP,
RP11-79P5.3, RP11-80H5.5, GGTLC4P, MARVELD1, RP11-22C8.1, MTCL3, BIN1, RP11-67P15.1, ARMCX2, GALNT5, GBX2, PPP1R12BP1, NBPF4, HSPA8P6, GPR156, RP11-566K11.2, FOXL2, PLD3, TRAM2, TMEM158, RP11-989E6.13, SPATS2L, IFIT3, OAS3, RPSAP27,
KRT8P14, UBTD1, CBARP, A4GNT, EN2, BRME1, XXBAC-BPG32J3.22, MX1, MRC2, FKBP14, LTBP1, DIRAS3, PCOLCE, RAD21L1, CGB1, GBA1, ANXA2P1, GAPDHP67, RP11-529A4.4, RAB38, ZNF541, STX1A, KRT8P47, CTB-60B18.6, DLL3,
ANKH, MATN3, IKBIP, COL7A1, SPX, OAS1, NHLRC1, SERPINH1, MAGED1, POPDC1, CLMP, GPSM1, CKAP4, CLIC4, NETO2, POGLUT3, PLEKHA4, MTND4P6, SLC10A4, MMP14, HMGN1P20, USP18, IFIT2, SEMA3C, FAM162B,
IGF2BP1, CERCAM, BNC1, AC005307.3, LRRIQ1, C14orf39, BCL2L2-PABPN1, LINC02693, KLF17, GAPDHP66, NR2F1, AC002310.11, MX2, PLAUR, CDC42BPB, BCL2L13, GLIS1, TIMP2, BTF3P10, MEIOB, ALDH1L2, RP1-186E20.1, BSG, PML, LMNA,
IFNWP19, RPS20P24, TEAD1, OASL, VIM, PPIAP9, COL1A1, CHSY3, RP1-290F12.3, GSTT2B, CHPF2, LLGL1, NCSTN, AC006483.5, FGFR1, ZNRF2P1, NLRP10, PDLIM4, GRIN2D, P3H3, PTX4, HOXC5, GDF5, SMIM21, CTD-2278I10.6,
RHOBTB3, RP11-495P10.9, TNFRSF12A, WNT5B, RP11-529A4.7, RP3-403A15.5, SPON2, APCDD1L, MAST2, TPBG, ZSWIM2, NACC1, AGPAT1, PEG10, TNFRSF10B, KLHL35, ASAP2, GANAB, RP11-603B24.2, CAVIN3, KIRREL1, SPESP1, ECE1, DUSP5P1, FERD3L

Transcription factor: ALX1 (ALX homeobox 1)
